GO term: pantetheine hydrolase activity
Species: Xenopus tropicalis
Database: Gene Ontology annotations
Description: Catalysis of the reaction: (R)-pantetheine + H2O = (R)-pantothenate + cysteamine.
Identifier: GO:0017159
Parent terms: is a hydrolase activity, acting on carbon-nitrogen (but not peptide) bonds, in linear amides
Aspect: molecular function
Evidence codes: IBA biological aspect of ancestor; IEA electronic annotation

Genes annotated directly (1):
- vnn1 (vanin 1): enables, IEA; IBA
